Organism: Homo sapiens
Source: Enrichr library Virus-Host PPI P-HIPSTer 2020
Set type: human proteins that interact, or are predicted to interact, with a virus or viral protein
Resource: http://phipster.org/

Genes (37):
ACTB, ANKRD52, ANXA11, ANXA7, APP, BAG3, BIRC2, BIRC3, CDK2, CDKN2A, CTNNB1, CUL1, CUL3, EP300, ESR1, GRB2, GRIN3A, H2BC21, HSPA4, HSPA5, HSPA8, ILK, ING2, MSN, NFKB1,
NPM1, SFN, SNX1, SRC, STAT3, TAP1, YWHAB, YWHAE, YWHAG, YWHAH, YWHAQ, YWHAZ

Gene set: Murray Valley encephalitis virus core protein C
